Organism: Bos taurus
Source: Gene Ontology annotations
Aspect: cellular component
Evidence codes: IEA electronic annotation

Genes annotated directly (1):
- CLDN19 (claudin 19): located in, IEA

GO term: mesaxon
Portion of the ensheathing process (either myelin or non-myelin) where the enveloping lips of the ensheathing cell come together so that their apposed plasma membranes run parallel to each other, separated by a cleft 12 nm wide.
Identifier: GO:0097453
Parent terms: is a ensheathing process
